GO term: mitochondrial respiratory chain complex II assembly
Species: Dictyostelium discoideum
Database: Gene Ontology annotations
Description: The aggregation, arrangement and bonding together of a set of components to form respiratory chain complex II, in the mitochondrial inner membrane.
Identifier: GO:0034553
Parent terms: is a mitochondrial respiratory chain complex assembly; is a respiratory chain complex II assembly
Aspect: biological process
Evidence codes: IBA biological aspect of ancestor; IEA electronic annotation

Genes annotated directly (5):
- acn9 (ACN9 family protein): involved in, IEA; IBA
- DDB_G0270818 (hypothetical protein): involved in, IEA; IBA
- DDB_G0278459 (hypothetical protein): involved in, IBA
- DDB_G0289475 (hypothetical protein): involved in, IEA; IBA
- DDB_G0293946 (DUF339 family protein): involved in, IBA
